# CARDIOMYOPATHY, FAMILIAL RESTRICTIVE, 1 (disorder)

Organism: Homo sapiens
Source: DisGeNET, all sources
Class: Disease or Syndrome

Score 0.3 or more (1):
- TNNI3 (troponin I3, cardiac type)

Score 0.1 to 0.3 (1):
CRYAB

Score below 0.1, mostly text-mined (19):
- DES (desmin)
- FLNC (filamin C)
- MYBPC3 (myosin binding protein C3)
- ACTB (actin beta)
- ACTC1 (actin alpha cardiac muscle 1)
- AGT (angiotensinogen)
- ACE (angiotensin I converting enzyme)
- FOXM1 (forkhead box M1)
- MYH7 (myosin heavy chain 7)
- MYL2 (myosin light chain 2)
- MYL3 (myosin light chain 3)
- PRKCA (protein kinase C alpha)
- PRKCB (protein kinase C beta)
- REN (renin)
- TNNT2 (troponin T2, cardiac type)
- BAG3 (BAG cochaperone 3)
- MYPN (myopalladin)
- PRRT2 (proline rich transmembrane protein 2)
- RBM20 (RNA binding motif protein 20)

UMLS: C1861861
